combined pituitary hormone deficiency 6
Drosophila melanogaster, Alliance of Genome Resources disease annotations

A combined pituitary hormone deficiency that has material basis in heterozygous mutation in the OTX2 gene on chromosome 14q21.

Identifier: DOID:0061022
Synonyms: COMBINED PITUITARY HORMONE DEFICIENCY, DOMINANT; CPHD6
Parent terms: is a autosomal dominant disease; is a combined pituitary hormone deficiency
Evidence codes: IEA electronic annotation

Associated genes (1):
- oc (ocelliless): implicated via orthology, IEA based on OTX2 (Hsa)
